Organism: Mus musculus
Source: miEAA, miRWalk GO mature

microRNAs (1):
mmu-miR-26a-5p

microRNA set: GO0016934 extracellular glycine gated chloride channel activity
